# SKNMC BONE TenPx36

Organism: Homo sapiens
Source: Enrichr library CCLE Proteomics 2020
Set type: proteins with high abundance in a cell line or tissue by mass spectrometry
Resource: https://portals.broadinstitute.org/ccle

Genes (1008):
AASDHPPT, AATF, ABHD6, ABI2, ABI3, ABT1, ABTB3, ACADL, ACAT2, ACTBL2, ACTL6A, ACTL6B, ACTR5, ACTR6, ADAMTS12, ADARB1, ADCY5, ADGRF5, ADGRL1, AGAP1, AGK, AHDC1, AKAP8L, AKR1C4, ALDH4A1,
ALG6, ALKBH1, ALKBH2, ALPL, ALX4, AMER2, ANAPC10, ANAPC11, ANAPC16, ANKHD1, ANKLE2, ANKRD36C, ANKRD46, ANKRD49, ANP32E, ARHGAP19, ARHGAP22, ARHGAP28, ARID1A, ARID1B, ARL10, ARX, ASB1, ASH2L, ATAD2,
ATAD5, ATF7, ATF7IP2, ATG5, ATXN7L1, B3GLCT, BAG4, BAHCC1, BCL11B, BCL6, BDP1, BICRA, BOD1, BOP, BOP1, BPNT2, BRD1, BRD2, BUB1B, BUB3, C16orf96, C1orf159, C5orf24, C6orf89, C7,
C8orf33, C8orf82, C9orf85, CACNA2D1, CAD, CADM4, CAMKK2, CAPRIN1, CASKIN1, CASP7, CBR4, CBX2, CBX8, CCAR2, CCDC134, CCDC137, CCDC14, CCDC180, CCDC59, CCDC85C, CCDC86, CCDC90B, CCRL2, CCT2, CCT5,
CCT6A, CD248, CD99, CDC40, CDC7, CDCA2, CDH11, CDH8, CDK11B, CDK14, CDK4, CDKN2A, CDON, CELSR3, CENPF, CENPK, CENPQ, CEP112, CEP152, CEP20, CGB2, CHAF1A, CHAF1B, CHCHD7, CHMP7,
CHTOP, CKAP2, CKAP2L, CKAP4, CLDN1, CLEC2D, CLIC2, CLIC4, CLN6, CLSPN, CLSTN2, CMPK2, CMTM5, CNBP, CNOT2, CNPY4, COL16A1, COL3A1, COLGALT2, COQ3, COQ5, COQ6, COQ7, CPEB2, CPEB3,
CPSF2, CPVL, CRABP1, CREBRF, CRIP2, CSNK2B, CSTF1, CTBP1, CTCF, CXXC4, CYP7B1, DAXX, DBN1, DBNDD1, DBR1, DCAF10, DCHS1, DCN, DCUN1D5, DDHD2, DDR2, DDX17, DDX3X, DDX4, DISC1,
DIXDC1, DLC1, DLGAP5, DMTF1, DNAH2, DNAH6, DNAJA3, DNAJB4, DNAJC14, DNAJC19, DNAL4, DNMT3A, DPF3, DPH6, DPY19L3, DPY19L4, DPYSL2, DPYSL3, DPYSL5, DRC10, DROSHA, DUSP19, DUSP9, DVL1, DYNC2I2,
E2F5, E4F1, EARS2, EBF3, ECE2, EIF2B3, EIF4EBP1, ELAVL1, ELF2, EMILIN1, EMILIN3, ENPEP, ENPP1, ENPP3, ENY2, EPB41, EPB41L2, EPB41L3, EPHA4, EPHA5, EPHB1, EPHB3, EPHB4, ERAL1, ERCC1,
ERCC8, ERG, ERG28, ERI1, ERI3, ERICH1, ERLIN2, ESF1, ETFBKMT, EZH2, FAAP20, FAM171A2, FAM184B, FAM222B, FAM89A, FAT4, FBF1, FBL, FBLL1, FBN3, FBXO10, FBXO45, FCGRT, FDX2, FHL3,
FLRT2, FMN1, FMO5, FNTA, FNTB, FOXM1, FOXO3, FRS2, FSBP, FUBP3, FUS, FYN, FYTTD1, G3BP1, GABPB2, GAL3ST1, GALNT13, GANAB, GAP43, GAR1, GAS1, GATA1, GATA4, GATA6, GATAD2A,
GBP6, GFM2, GFRA2, GGNBP2, GID8, GIPC3, GLI4, GMEB1, GMPS, GNB4, GNG5, GPAT4, GPC4, GPC6, GPRASP2, GPSM1, GPX7, GREB1, GRPEL2, GRWD1, GSTM2, GSTM4, GTF2H5, GYG2, H1-10,
H1-4, H2BC1, H2BC11, HADH, HAND2, HAPLN3, HAUS7, HCFC1, HDDC2, HDHD5, HEBP1, HECA, HEMK1, HEPHL1, HGH1, HIVEP3, HLA-DRB4, HMBOX1, HMGXB4, HNRNPC, HNRNPH1, HNRNPM, HNRNPR, HNRNPU, HNRNPUL1,
HOXA11, HOXB7, HOXB8, HOXC10, HOXD13, HOXD8, HOXD9, HSD17B8, HSPA4, HSPA8, HSPBAP1, IDH2, IER5, IFT20, IFT46, IGF2BP1, IGF2BP2, IGHG1, IGLC2, IGSF21, IL1RAP, ILF3, IMPACT, INSR, INTS12,
INTS14, INVS, IPCEF1, IQCE, IRS2, IRX2, ISCA1, ITFG2, ITIH1, ITM2A, IWS1, JAM3, JPH1, JUN, KANSL1, KANSL2, KAT6A, KBTBD11, KBTBD2, KCNQ5, KDM1B, KDM4A, KDSR, KHK, KIAA1328,
KIAA1614, KIF22, KIF2A, KIF4B, KIZ, KLHL14, KMO, KMT2D, KNOP1, KPNA3, KPNA4, KPTN, KRABD3, KRI1, L3MBTL3, LAYN, LDAH, LEF1, LEO1, LIFR, LIN28B, LIN7A, LIPT2, LIX1L, LMNB1,
LMNB2, LRCH2, LRFN4, LRRC14, LRRC4B, LSAMP, LUC7L, LYPD1, LYRM7, LZTR1, MACIR, MAF1, MAK16, MALSU1, MAP2K6, MAPDA, MAPT, MARK3, MBLAC2, MCAT, MCM3, MCM4, MCM6, MCM8, MCUR1,
MED20, MED25, MEIS1, MEPCE, METAP1D, METRNL, METTL25, MEX3A, MEX3C, MEX3D, MFAP3, MFAP3L, MGME1, MIER2, MIER3, MMAB, MMS22L, MNDA, MOCS1, MORC2, MPDZ, MPLKIP, MPP2, MRM2, MRPL1,
MRPL10, MRPL11, MRPL13, MRPL14, MRPL15, MRPL17, MRPL2, MRPL23, MRPL24, MRPL27, MRPL28, MRPL30, MRPL39, MRPL4, MRPL41, MRPL44, MRPL45, MRPL47, MRPL48, MRPL49, MRPL51, MRPL52, MRPL53, MRPL57, MRPL58,
MRPL9, MRPS14, MRPS18A, MRPS18B, MRPS21, MRPS22, MRPS26, MRPS33, MRPS6, MRPS7, MSL1, MSX1, MTA2, MTDH, MTERF3, MTF2, MTG1, MTHFD2L, MTRF1, MTX3, MYOM2, MYOZ2, MZT1, N4BP2, NAA20,
NAA30, NAB2, NAF1, NAP1L1, NASP, NAT9, NCAM2, NCAPH2, NCOA2, NDUFA11, NDUFAB1, NDUFAF4, NDUFAF6, NDUFB10, NDUFS1, NDUFS3, NDUFV1, NECTIN2, NEK2, NELL2, NFYC, NGFR, NHEJ1, NICOL1, NKX2-1,
NKX2-2, NKX2-3, NLGN1, NME4, NOL12, NOL7, NONO, NOP10, NOP53, NPAS2, NQO2, NR0B1, NRF1, NRG1, NSD3, NTAQ1, NTMT1, NTNG1, NUDCD1, NUDT1, NUDT10, NUDT12, NUDT14, NUDT21, NUP153,
NUP35, NUP37, NUP54, NXF1, OBI1, OGFOD2, OLFM1, OLFML3, ORC3, OSER1, OTUD3, OTX2, PAAF1, PABPC1, PABPC1L, PABPC4, PALM, PALM2AKAP2, PALM3, PALS1, PALS2, PAPPA, PAPPA2, PAX7, PBX1,
PBX2, PBX3, PCDH12, PCDH20, PCDHA13, PCDHB8, PCDHGA11, PCDHGB7, PCGF2, PCK1, PCM1, PCMTD1, PCMTD2, PCNT, PDE4A, PDIA2, PELI2, PENK, PET117, PFN2, PGAP4, PHC1, PHC2, PHF13, PHF14,
PHF19, PHF20, PHF20L1, PHF23, PHOSPHO1, PIAS2, PIM2, PITHD1, PITX2, PKIG, PKNOX1, PKP4, PLEKHS1, PMF1-BGLAP, PMVK, PNMA2, PODXL, PODXL2, POGK, POLA2, POLDIP3, POLE2, POLR1C, POLR1F, POLR1H,
POLR2E, POLR2F, POLR2H, POLR2K, POLR2L, POLR3GL, POMK, POP1, POP7, POU3F1, POU3F2, PPFIA3, PPP1CB, PPP1CC, PPP1R12A, PPP1R1A, PPP2CA, PPP2CB, PPP2R1A, PPP2R1B, PPP2R2A, PPP2R2B, PPP4R4, PPP6R2, PRC1,
PRDM10, PRDM15, PREX1, PRG2, PRKAR2B, PRKCB, PRPF31, PRPF39, PRR12, PRRG1, PRRX2, PSAT1, PSIP1, PSMA3, PSMB3, PSMB6, PSMD14, PSTPIP1, PTDSS2, PTGDS, PTPN13, PTPN22, PTPRF, PTPRS, PTRH2,
PTS, PUF60, PUM1, PUM2, PYCR3, PYGO1, PZP, QTRT1, R3HDM2, RAB23, RAB2A, RAB2B, RAB3IL1, RAB44, RAD51B, RAD54B, RAD54L, RAN, RANBP9, RAVER2, RBBP4, RBBP5, RBFOX2, RBM11, RBM22,
RBM33, RBM34, RBM42, RBM4B, RBMX, RBMXL1, RBMXL2, RBMXL3, RBMY1B, RCOR1, REPS1, REST, REXO4, RFC2, RFC4, RFLNB, RGS1, RHOB, RHOH, RIDA, RIOK1, RIOX1, RMI1, RMND5A, RMND5B,
RNF138, ROBO2, ROMO1, RPGRIP1L, RPL21, RPL31, RPL35A, RPL38, RPLP0, RPRD1A, RPRD2, RPUSD2, RREB1, RRS1, RSAD1, RSBN1L, RTCA, RTN1, RTN4IP1, RTN4R, RTN4RL2, RTRAF, RUBCNL, RUNX2, RUNX3,
RUVBL1, SALL2, SAMD1, SAMD11, SAP130, SARS2, SASH1, SCAF8, SCML2, SCRIB, SDC2, SDK1, SDK2, SEC22A, SECISBP2, SELL, SEMA5B, SEMA6A, SEPTIN4, SEPTIN5, SERPINB7, SERPINH1, SESN1, SETD1A, SFI1,
SFPQ, SH2B2, SH3GL3, SHB, SIGMAR1, SIRAL2, SKI, SLC30A5, SLC38A5, SLC6A15, SLC6A9, SMAD4, SMAD9, SMARCB1, SMARCC1, SMARCC2, SMARCD1, SMARCD3, SMARCE1, SNRNP40, SNRPA1, SNRPD2, SNRPF, SNX16, SNX18,
SORBS3, SORD, SOS2, SOX13, SOX6, SPART, SPC25, SPIN1, SPOPL, SRRT, SS18, SSBP3, SSBP4, SSR1, SSRP1, STAU2, STEAP1, STRBP, STXBP4, SUFU, SUGCT, SURF6, SVEP1, SYNCRIP, TAF5L,
TAF9B, TARBP2, TARDBP, TBC1D2B, TBC1D31, TBX3, TCF20, TDRD3, TEDC2, TENT5C, TET1, TFAP2B, TFG, TFPT, TGFB3, TGIF2, TGS1, THAP12, THOC6, TIA1, TIAL1, TIMM22, TIMM29, TIMM44, TIMM50,
TIMM8B, TIPIN, TMA16, TMEFF1, TMEM132B, TMEM41A, TMEM47, TMEM70, TNFRSF10C, TNFRSF13B, TNFRSF13C, TNKS, TNRC6C, TNS1, TOMM22, TOMM40, TONSL, TOP3B, TP53BP2, TPR, TPRG1L, TPX2, TRAF6, TRAPPC13, TRAPPC4,
TRIB1, TRIM37, TRIM46, TRIM65, TRIP6, TRIQK, TRMT2A, TRMT6, TRMT61A, TRUB2, TSC22D2, TSHZ3, TSLIG3B, TSPYL5, TTLL4, TUBB, TUBB1, TUBB6, TXNL4A, TYMS, U2AF1, UAP1, UBA5, UBALD1, UBE2K,
UBE2V2, UBTF, UBXN7, UHRF1, UMPS, UNC45B, UNC5B, UNK, UQCC2, UQCRC2, UQCRFS1, UQCRH, USP27X, USP51, UTP23, VCAM1, VTA1, WASF1, WASHC2C, WDCP, WDR12, WDR33, WDR5, WDR53, WDR76,
WDR77, WDR82, WDR89, WIZ, WNT5A, WNT5B, WRN, WTAP, WWTR1, XIRP1, XIRP2, XPA, XRCC3, XTBD1, YAP1, YBX2, YEATS2, YLPM1, YOD1, YPEL5, YTHDF2, YTHDF3, ZBTB17, ZBTB2, ZBTB3,
ZC3H14, ZC3H6, ZC3HAV1L, ZC3HC1, ZCCHC24, ZDHHC21, ZDHHC5, ZEB2, ZFHX4, ZFP3, ZFP91, ZFX, ZKSCAN2, ZMYM6, ZNF142, ZNF148, ZNF184, ZNF189, ZNF213, ZNF22, ZNF227, ZNF28, ZNF280C, ZNF280D, ZNF281,
ZNF316, ZNF326, ZNF341, ZNF346, ZNF362, ZNF395, ZNF428, ZNF433, ZNF444, ZNF460, ZNF467, ZNF484, ZNF503, ZNF507, ZNF516, ZNF526, ZNF574, ZNF579, ZNF623, ZNF639, ZNF644, ZNF668, ZNF703, ZNF704, ZNF740,
ZNF865, ZNG1B, ZNHIT2, ZSCAN25, ZSCAN26, ZSCAN9, ZSWIM9, ZXDC
